# ITPK1 IDG kinase ARCHS4 coexpression

Organism: Homo sapiens
Source: Enrichr library ARCHS4 IDG Coexp
Set type: genes whose expression correlates most with the named gene across public RNA-seq samples
Resource: http://amp.pharm.mssm.edu/archs4

Genes (299):
BCL2L2, STMN3, DNAJB2, PHYHIP, MAPK8IP2, SPI1, MAP3K11, IGSF8, KCNT1, B3GAT1, SLC25A23, PTGDS, VAMP2, RAB6B, SYNGR1, YPEL3, NRXN2, SNRNP70, GDI1, ABTB1, BTBD2, CPLX2, EEIG1, RUNDC3A, MT3,
CAMK2A, ADGRL1, IDS, MINK1, SLC8A2, FAM163B, ACAP3, CLIP2, MTURN, ZDHHC18, PKD1, CHMP4B, LMTK3, GRIN2C, PACSIN1, AGPAT3, UPF1, PNPLA6, ARHGEF4, CADM4, RAB11FIP4, IQSEC1, DGCR2, ASPNAT, KCNAB2,
PLEKHM2, WDTC1, PHF24, CSNK1D, DAB2IP, CDK18, SLC6A17, TMEM151A, PDXK, MARK2, EFHD2, KCNQ2, KNDC1, AGAP2, TEF, ABHD17A, RAB3A, KIF1A, RXRA, PAQR6, ATP1A3, THRA, RARA, LYNX1, CEP170B,
DLG4, TOLLIP, NFAM1, MXD4, KLC2, SLC22A17, PLEKHG3, PDZD4, PPP3R1, LRP3, SLC6A7, AGAP3, OGFR, MOG, SH3BP5L, CABP1, MAPK8IP1, ANAPC2, RALGDS, LGI3, DYNLL2, WBP2, RPS6KA4, PRKCZ, SIN3B,
CAMTA2, SUN2, ARAP1, TOM1L2, MAP3K10, TMEM278, NDRG2, ATXN7L3, NGEF, NPTXR, CHMP2A, SIRPA, NACC2, REXO1, GRIN1, KCTD2, TECPR2, ZYX, TSC22D4, CHRM1, ATP2B2, SEPTIN4, NSMF, DNAJC5, CNTNAP1,
ZNF385A, CEND1, NXPH3, ARHGEF11, JPH3, HCN2, FAIM2, PRKAR1B, KCNJ9, BRSK1, FBXO2, TBC1D9B, KIFC2, ABR, EEF1A2, RP5-1187M17.10, KCNC3, GABBR1, PTPA, XPO6, ARF3, RAP1GAP, TMEM151B, PANX2, SBNO2,
NADK, VASP, JPH4, PACS2, MAG, ANKRD24, KIF5A, SBF1, RIMS4, TFE3, LMTK1, ADGRB2, CTDSP1, SCAMP5, DAAM2, HAPLN2, OLFM1, TLE5, ZXDC, AKT1, SPTBN4, KIAA0513, PSD, CPLX1, RABL6,
VSNL1, ARHGDIA, CLSTN3, NCS1, ZNF865, ARL8A, GAS7, TPRN, SCAF1, ARRB2, ADAM11, NACC1, CARNS1, AIFM3, FAM53B, SEPTIN5, DMTN, MAP7D1, PLXNB3, TAOK2, SYN1, ARHGEF25, CLSTN1, HPCAL4, PIP5K1C,
CNP, USF2, ATP6V0C, CENPB, ATN1, ZBTB7B, PITPNM1, MBOAT7, NELFB, CADM3, KCNJ4, DGKZ, CALM3, ULK1, PRKACA, MBP, CA11, CASKIN1, MTSS2, SNCB, RNPEPL1, GRINA, PPP1R12C, ATP13A2, FAM168A,
SYP, DDN, VSIR, ADORA1, SYN2, GIT1, FKBP8, GPRC5B, CRTC1, NRGN, PI4KA, FOXO4, UNC5A, CERS1, ABCA2, AC255361.1, LRP10, TUBB4A, APLP1, SECTM1, CAMKK2, MAPK3, FBXO41, GNAO1, PNMA8B,
GNB1, SLC12A5, KIAA0930, MAPK8IP3, RIMS3, TNK2, PLEKHB1, GABRD, UBXN6, AP5B1, KLF16, KCNH3, TRAPPC14, GRK2, GNB2, IQSEC3, RPH3A, HIP1R, FAM131B, NDRG4, RNF187, SLC17A7, INF2, DNM1, SPRYD3,
IQSEC2, MAP2K2, SEPTIN8, ZER1, SH3GLB2, GNAI2, NEURL4, RAPGEF4, IMPDH1, ZC3H7B, GSK3A, GLUL, MAPRE3, SNPH, PREX1, TPPP, DBNDD2, CIC, TNFSF12, NCDN, STX1B, KCNJ10, PPP2R2C, PPP1R9B
